Organism: Aspergillus nidulans FGSC A4
Source: Gene Ontology annotations
Aspect: molecular function
Evidence codes: IBA biological aspect of ancestor; IEA electronic annotation

Genes annotated directly (1):
- ANIA_02081 (RanGTP-binding protein): enables, IBA

Genes annotated directly: enables, IEA (4):
- ANIA_03659 (LIM domain protein)
- ANIA_07576 (GTPase-activating protein LRG1)
- ANIA_07626 (uncharacterized protein)
- ANIA_08853 (translation termination factor snpA)

Further genes annotated to more specific terms (98):
AN11010, ANIA_00108, ANIA_00112, ANIA_00113, ANIA_00163, ANIA_00167, ANIA_00281, ANIA_00417, ANIA_00439, ANIA_00449, ANIA_00463, ANIA_00573, ANIA_00575, ANIA_00906, ANIA_00978, ANIA_01025, ANIA_01038, ANIA_01162, ANIA_01248, ANIA_01280, ANIA_01283, ANIA_01344, ANIA_01629, ANIA_01661, ANIA_01762,
ANIA_01931, ANIA_01980, ANIA_02130, ANIA_02222, ANIA_02874, ANIA_03092, ANIA_03094, ANIA_03159, ANIA_03438, ANIA_03643, ANIA_03678, ANIA_03726, ANIA_03735, ANIA_03746, ANIA_03752, ANIA_04036, ANIA_04274, ANIA_04314, ANIA_04349, ANIA_04369, ANIA_04537, ANIA_04598, ANIA_04759, ANIA_04795, ANIA_04862,
ANIA_04890, ANIA_04998, ANIA_05407, ANIA_05443, ANIA_05481, ANIA_05592, ANIA_05677, ANIA_05739, ANIA_05787, ANIA_05895, ANIA_05920, ANIA_06033, ANIA_06067, ANIA_06120, ANIA_06289, ANIA_06533, ANIA_06590, ANIA_06618, ANIA_06709, ANIA_06864, ANIA_06978, ANIA_07352, ANIA_07444, ANIA_07650, ANIA_07783,
ANIA_08828, ANIA_09086, ANIA_09413, ANIA_09463, ANIA_10140, ANIA_10355, ANIA_10442, ANIA_10459, ANIA_10743, ANIA_10826, ANIA_10882, ANIA_11127, ANIA_11500, cpcB, flbA, get3, iml1, mon1, pfy1, rgd1, rgsA, rom2, sec23

GO term: GTPase regulator activity
Binds to and modulates the activity of a GTPase.
Identifier: GO:0030695
Parent terms: is a nucleoside-triphosphatase regulator activity
Child terms with annotated genes: guanyl-nucleotide exchange factor activity (54); GDP-dissociation inhibitor activity (4); GTPase activator activity (45)
